Organism: Homo sapiens
Source: Enrichr library Metabolomics Workbench Metabolites 2022
Set type: enzymes and proteins linked to a metabolite
Resource: https://www.metabolomicsworkbench.org/

Genes (9):
- ACAA2 (acetyl-CoA acyltransferase 2)
- ACAT1 (acetyl-CoA acetyltransferase 1)
- ACAT2 (acetyl-CoA acetyltransferase 2)
- EHHADH (enoyl-CoA hydratase and 3-hydroxyacyl CoA dehydrogenase)
- HADH (hydroxyacyl-CoA dehydrogenase)
- HADHB (hydroxyacyl-CoA dehydrogenase trifunctional multienzyme complex subunit beta)
- HMGCS1 (3-hydroxy-3-methylglutaryl-CoA synthase 1)
- HMGCS2 (3-hydroxy-3-methylglutaryl-CoA synthase 2)
- OXCT1 (3-oxoacid CoA-transferase 1)

Gene list: Acetoacetyl-CoA
